# G22768VO

Organism: Homo sapiens
Source: Enrichr library GlyGen Glycosylated Proteins 2022
Set type: proteins carrying a glycan
Resource: https://www.glygen.org/

Genes (11):
CD59, REN, PSAP, TF, PLG, LTBP1, HEXB, LTF, HP, NAGA, HPX
